Organism: Homo sapiens
Source: miEAA, miRPathDB GO Biological process mature

microRNAs (116):
hsa-miR-1-3p, hsa-miR-101-3p, hsa-miR-1179, hsa-miR-1181, hsa-miR-124-3p, hsa-miR-125a-5p, hsa-miR-125b-5p, hsa-miR-126-3p, hsa-miR-126-5p, hsa-miR-128-1-5p, hsa-miR-128-3p, hsa-miR-130a-3p, hsa-miR-130b-3p, hsa-miR-132-3p, hsa-miR-133a-3p, hsa-miR-133b, hsa-miR-135a-5p, hsa-miR-138-5p, hsa-miR-140-5p, hsa-miR-141-3p, hsa-miR-144-3p, hsa-miR-145-5p, hsa-miR-146a-5p, hsa-miR-148a-3p, hsa-miR-148b-3p,
hsa-miR-152-3p, hsa-miR-153-3p, hsa-miR-155-5p, hsa-miR-15a-5p, hsa-miR-15b-5p, hsa-miR-181a-5p, hsa-miR-182-5p, hsa-miR-184, hsa-miR-185-5p, hsa-miR-186-5p, hsa-miR-18a-5p, hsa-miR-190a-3p, hsa-miR-195-5p, hsa-miR-196a-5p, hsa-miR-196b-5p, hsa-miR-199a-3p, hsa-miR-199a-5p, hsa-miR-19a-3p, hsa-miR-19b-3p, hsa-miR-200a-3p, hsa-miR-200b-3p, hsa-miR-200c-3p, hsa-miR-203a-3p, hsa-miR-203a-5p, hsa-miR-204-5p,
hsa-miR-205-5p, hsa-miR-206, hsa-miR-21-5p, hsa-miR-210-3p, hsa-miR-212-3p, hsa-miR-214-3p, hsa-miR-218-5p, hsa-miR-22-3p, hsa-miR-221-3p, hsa-miR-222-3p, hsa-miR-223-3p, hsa-miR-224-5p, hsa-miR-26a-5p, hsa-miR-27a-3p, hsa-miR-27b-3p, hsa-miR-296-3p, hsa-miR-29a-3p, hsa-miR-29b-3p, hsa-miR-29c-3p, hsa-miR-301b-3p, hsa-miR-30a-3p, hsa-miR-30a-5p, hsa-miR-30b-5p, hsa-miR-30c-5p, hsa-miR-31-5p,
hsa-miR-3148, hsa-miR-3201, hsa-miR-320c, hsa-miR-335-5p, hsa-miR-339-3p, hsa-miR-33a-5p, hsa-miR-33b-5p, hsa-miR-34a-5p, hsa-miR-34b-5p, hsa-miR-34c-5p, hsa-miR-423-5p, hsa-miR-424-5p, hsa-miR-429, hsa-miR-4467, hsa-miR-449a, hsa-miR-451a, hsa-miR-452-5p, hsa-miR-4675, hsa-miR-4678, hsa-miR-4741, hsa-miR-4750-3p, hsa-miR-4791, hsa-miR-486-3p, hsa-miR-494-3p, hsa-miR-495-3p,
hsa-miR-497-5p, hsa-miR-5003-5p, hsa-miR-543, hsa-miR-574-3p, hsa-miR-582-5p, hsa-miR-652-3p, hsa-miR-663a, hsa-miR-6777-5p, hsa-miR-6889-5p, hsa-miR-708-5p, hsa-miR-744-5p, hsa-miR-765, hsa-miR-9-5p, hsa-miR-943, hsa-miR-96-5p, hsa-miR-99a-5p

microRNA set: developmental process
